SNHG19 (Homo sapiens): relations recorded in curated interaction databases

SNHG19 interacts with TRIM25 (BioGRID) [PMID 29117863].